Organism: Gallus gallus
Source: Gene Ontology annotations
Aspect: biological process
Evidence codes: IEA electronic annotation

Genes annotated directly (3):
- CHIA (chitinase, acidic): involved in, IEA
- IL4R (interleukin 4 receptor): involved in, IEA
- ADAM17 (ADAM metallopeptidase domain 17): involved in, IEA

Further genes annotated to more specific terms (5):
- INFG (interferon gamma)
- SLC18A2 (solute carrier family 18 member A2)
- SYK (spleen associated tyrosine kinase)
- IFNL3A (interferon lambda 3)
- IFNW1 (interferon omega 1)

GO term: production of molecular mediator involved in inflammatory response
The synthesis or release of any molecular mediator of the inflammatory response following an inflammatory stimulus, resulting in an increase in its intracellular or extracellular levels.
Identifier: GO:0002532
Parent terms: is a multicellular organismal process; part of inflammatory response
Child terms with annotated genes: histamine production involved in inflammatory response (1); serotonin production involved in inflammatory response (2); nitric oxide production involved in inflammatory response (3)
